Carey-Fineman-Ziter syndrome
Homo sapiens, GenCC gene-disease validity submissions

Identifier: MONDO:0031415

Genes (1):
- MYMX (myomixer, myoblast fusion factor): supportive (autosomal recessive, Orphanet) PMID:35642635
